# PMC4867661-CAM4-5-1629-s002.xls-down Exp Vs Ctrl-Unnamed 8

Organism: Homo sapiens
Source: Enrichr library Rummagene signatures
Set type: gene sets mined from supplementary tables of open-access papers
Resource: https://rummagene.com/

Labelled down (930):
TRPC6, ENSA, OGFRL1, NR3C1, FCGR1BP, PDE4B, CXCL5, ATP6V0D2, NANP, APOBEC3H, KCNK2, PPP1R37, NINL, CEP55, KIAA0040, ST8SIA4, CCL3, EBF1, ITGB7, NABP1, PPBP, DSC2, CYP2C19, RSPH1, GREM1,
LILRA3, CNOT4, PRKAR2B, IFNE, H1-2, ADAM8, ABCA1, RNF212, NFKBIE, SERPINB8, SLCO1B7, PRG2, FUOM, FAP, ESM1, RNASE2, BMP6, KCNN2, CCDC73, CD84, CHRDL2, NES, MYO1F, APOC2, ALPL,
CALML5, CAMP, TMEM64, FTCD, PPP2R2C, GOLT1B, TRPC4, SAA2, SLCO1B1, ACSL4, ANXA13, CLEC7A, PTPRR, HCK, CCL19, CHAC1, CYTIP, SFR1, RASSF5, THSD1, XAF1, TERB1, PHACTR1, C3AR1, CCNYL1,
CD27, SEC22C, DOK2, AFF2, XKR9, CLEC4A, MAGEB2, CHAC2, MEGF6, INTS6, IFNGR1, MITF, KLHL7, WDR47, ALDH1A1, DCDC2, AFAP1L1, TRIB2, SPOPL, RFC3, RHOF, PLAUR, ICAM1, CLDN22, SLC43A3,
TMX4, GBP4, RBFA, IL1RN, ATL3, LYG1, LYN, CHGA, STAG3, ESCO1, KRTAP19-5, SAA1, SPDYA, CMTM1, MRPL44, SRGN, BTK, TNFSF15, FOXD1, CXCL1, HORMAD1, FCGR2C, TAP2, ALCAM, AP1S3,
PILRB, OAZ2, AJUBA, UBE2L6, MX1, NNMT, CD79B, CASP12, IFI35, SUPT20H, GJB5, FGR, GSTA5, RNF32, ANP32E, RTTN, IGFL3, CD55, CD226, PPM1M, LY96, NMUR2, TMC5, DPP4, COL6A3,
TMEM171, RCBTB1, BASP1, IL24, TNNT1, EME1, BST2, CST7, MAPK1, EVI2B, RNFT2, SP140L, ASPN, PROK2, STEAP4, CD7, IGFL2, UGT2B10, CXCL2, BCL2A1, ARL4C, ULBP1, UBXN8, SDC2, CD22,
APOBEC3B, AKR1C4, CR1L, GPR107, TNC, ULBP3, KCNS3, MRO, FTSJ3, OR5AK3P, EPSTI1, LRCH1, ARHGAP29, NKG7, SEMG2, GZMH, NAT8, NRP2, ADAD1, NMU, NECTIN3, TNFRSF10C, UGT2B28, POLH, NEK3,
CCNYL3, SPTLC3, HS3ST3B1, HLA-DRA, AVPR1A, IDH1, H2AC8, DEGS1, ANGPT2, CD69, MGAT4A, ANPEP, CCL3L1, GPR174, GTF3A, GCH1, MMP25, GBP5, CDR2L, CPA3, NMI, CSF2RA, ATP5F1A, KLRC4, AIM2,
IFIT1B, APOL3, ZNF735, FOXD4L3, BCCIP, SH2D1A, RASGRP3, CAGE1, IQCK, SEC22B, CXCL13, USP33, MALT1, CYP2C9, ISG15, IL1B, SFTA2, TXK, NQO2, TMEM154, FCRL3, FCGR3A, RHOD, NDUFAF7, MAGEA10,
MAPT, GPR82, PER3, UGT2B7, CENPL, GSTA1, MAGEA11, N4BP2L1, SLC39A6, PACSIN3, SLFN12L, APOL1, LPCAT1, RARRES1, MPZL1, PDCL2, APOBEC3G, ALOX5AP, PTPRCAP, LCE1C, NXF3, PTPRC, NCF1B, LTB, LCE1B,
PARVG, APOE, CLSPN, MAGEA1, IGFBP6, FCRL5, TRAF3IP3, DNAJC5B, LRRC40, QKI, GRB10, CLEC4E, HPGDS, ODAM, GAS1, ABCD2, MEIS2, CFAP61, PANK2, MCM10, ADCY1, FAM53B, SIKE1, ITGAX, KRTAP19-1,
CD8B, ADAMTS9, GNPDA2, CD38, UBD, CYP2C18, IGSF6, CCR2, ZNF506, GSTA3, UGT2B17, LILRA1, CSF3R, TMEM239, EEF1AKMT1, FGB, PTPRU, CD164, HSPA4L, PPP1R21, MREG, FYN, MSR1, MAGEA9B, CD14,
ACSS1, RECQL, UGT2B11, MAP3K8, PRMT9, ZBTB32, CD82, CCL8, NETO2, TNNI3, VPS52, PLA2R1, LILRA2, IRX2, OR5AK2, PLXNC1, CCL4, UGT1A6, SDS, MMP10, GPR171, IL21R, EMC9, KLRK1, MINDY3,
BDNF, NXPE3, DGKB, SP110, IFNAR2, MEF2C, CSF2, FBXW10, FCGR2B, PARP2, CEP170, CYBB, KRT84, SAA4, TM4SF19, CCL7, H3C13, OAS2, KRTAP19-3, PAPOLG, RNF24, SACS, APOL4, FOXD4L6, TDRD5,
SUCNR1, HPSE, APOL2, FNDC8, KIFC1, NRP1, LSP1, TRIM7, JAKMIP2, SYCE2, MCEMP1, PTX3, CLEC4D, MAGEA8, MMP20, ANXA2P2, OR2B6, RAB27B, CASP1, AMBP, GCSAM, DUSP5, VSIG10L, SACK1B, OSR2,
SNCA, SHCBP1, APOBEC3D, KYNU, NCBP2, TRIM21, PCDH7, SELL, S100A8, RIGI, S100A14, HLA-DOB, SCPEP1, ZNF670, IGF2BP3, PAFAH1B2, NLRP1, KRTCAP3, MAGEB4, CCL4L2, RSPO3, CORIN, ANXA10, B4GALT6, BTLA,
LILRA4, HCAR3, ITGA4, ARHGEF2, ITGAE, SERPINB9, GBP3, LAG3, PROM1, CORO6, MKI67, FYB2, CCL4L1, COXFA4L2, TYMS, MOCOS, IRF9, ITGA5, USP41P, KRT7, NPFFR1, PI15, LIPN, MEFV, USP18,
F5, APOL6, HSPA1B, TREML2, GLIPR2, SPI1, CNDP2, CSTL1, NCF1, CYRIA, KMO, ZSCAN30, JAKMIP1, SERPINB3, LCP1, LILRB5, SLAMF1, KCND1, GSTA2, BAG2, FFAR2, CAV2, CTLA4, TRIM36, MX2,
CBR3, NCF1C, KLRC1, CD274, S1PR4, VMO1, FAM81A, MSH4, DCK, PMAIP1, BACH2, RIMBP3, MCM8, ANXA2, CREM, CYLD, MAGEA12, MAST4, PSAPL1, NRIP3, SAMSN1, CR1, STRIP2, KIZ, GZMB,
KDSR, TMEM229A, OLFM1, LAMP3, SP140, STX2, DNAJB9, CLP1, TMED7, MMP9, FBXW10B, INPP1, DCN, DRAM1, FCER1A, CXCL3, CMPK2, SLC38A11, MAGEA2, TDO2, FAM124A, MTMR6, CIDEB, SSR1, KRTAP19-6,
H3C14, TFAP2A, KDELR3, APCS, GPR65, LCE1E, SLPI, RPS6KA5, CD3D, UGT2B15, INSM1, CD3G, TFPI2, DCLK3, TMX3, MMP14, MMP12, SPP1, LILRB2, RILPL2, HSBP1L1, TNFRSF10D, ZNF438, PDS5B, AQP9,
KCNA3, MAGEB1, PAX6, UCK2, SERPINB1, GZMK, HSD17B1, CD53, MAGEA4, VAX2, ABCB6, FGF9, RIMBP3B, TFPI, HYCC1, PSMB5, NOP56, MS4A4A, SLC1A3, GBP1, CDYL2, STOML3, INA, CR2, FCGR1A,
NLRP7, CLEC6A, CLEC12A, RNASE3, MS4A4E, SOD2, GFPT2, CFB, TRIM72, MGAM, H2AC4, LRRK2, QRFPR, TLR1, FSCN1, GPC3, IBSP, SLC2A3, PIK3AP1, ZNF679, KCP, AKAP14, DKK2, BCAT1, ZNF418,
KCNJ3, PLEKHO1, FCGR2A, SAMD9L, OLR1, WIPF3, STARD13, NPL, SLC28A3, DCLRE1C, CYTL1, SERPINB4, COL6A1, UPP1, SGPP2, KLRC4-KLRK1, SNRNP40, CXCL6, FOXD4L5, NOX4, OR2M7, ZNF722, MS4A1, MNDA, MUC17,
IKZF3, FCGR3B, SLC2A14, LST1, MT1X, NHLRC1, LMO4, BIRC3, FAAP100, TM6SF1, DOCK1, CCDC152, NAT8B, OSMR, FAM43B, SLC15A3, PLK2, SORCS1, EN2, FAM8A1, GTSE1, HYLS1, FOXD4, GALNT13, KLHDC7B,
SLCO1B3, LRRN1, TNFRSF14, IFIT2, IFNG, OTOF, CIDEC, RNF187, SOCS2, ZC3HAV1, RMC1, DBP, FASTKD5, NAIP, OLAH, TMEM71, HVCN1, AGFG1, CD163, LYZ, ACP5, TIGIT, PPP2R2B, IL22RA2, LILRB1,
SETDB2, MCFD2, IRF1, DUSP4, ANTXR2, PKIB, PLAAT3, FOXS1, RNF149, PARP9, ABCC9, KCNJ15, BNIP3, GIMAP4, FGF2, OR2M5, CNRIP1, MST1L, SLC18B1, PLEKHS1, RGS2, HES5, SLC66A2, NPSR1, ARHGAP10,
RIMBP3C, TIMP1, SLC16A10, LAIR1, SESTD1, POGLUT2, MAGEA6, TM4SF4, MRPS10, PLA2G4A, COG6, TCP11, CXCL10, MBNL3, MCUR1, AQP5, IFNGR2, HOMER3, SHOC1, SATB1, GBP7, ABCB10, LMNA, NAT1, GDA,
TNFSF13B, THEMIS, ULBP2, SLFN12, PDPN, CMTR2, IRAK3, CCL18, BATF, TRMT6, STAT1, NLRP2, TYROBP, PRDM8, S100B, CHN1, DLG4, SMARCA1, LCN2, MSANTD3, AKR1C2, UGT2B4, ANXA2R, MT2A, ABCA12,
POLR3G, DCUN1D3, NCF2, SPRY4, GMFG, CD248, FCRL2, SH2D1B, CERS3, MBP, FOXD4L1, NAA30, INHBA, ASPRV1, IFIT1, NLRC4, TM4SF20, RASGRP1, GZMA, IL15, CCDC68, MYO1B, CTDP1, RDH10, SLC15A4,
PPP2R1B, GBP2, CXCR4, HEY2, RPTN, CTSV, TREM1, AKR1C1, CD86, GALNT18, IL5, TNFRSF10A, ZNF329, SLN, PCOLCE2, IGFL4, KITLG, NASP, ELP2, NAT2, PLEK, C5AR1, DGKH, ADGRF1, CD2,
SLC15A1, IDO1, SAC3D1, RGS13, CORO1C, ITGAL, NRN1, CSF1, OR2M3, HIF1A, TMED7-TICAM2, ZIC5, FOXD4L4, DNAAF4, GAPT, HCLS1, MBD1, UHMK1, IKBIP, FYB1, OR2M2, CCL17, RAPH1, PTPN13, KCNRG,
KLF12, MMP8, TNFAIP6, HTRA4, DPYD, PTHLH, POSTN, MEX3B, GATM, LAIR2, ASB4, GPR68, SLC17A5, TLR2, SLC9B2, TASL, GPR141, GULP1, TMEM184C, RAB27A, RHOH, TANK, G0S2, RIMBP2, MST1,
MYO3A, CCL3L3, ZNF486, NUS1, BANK1, CD40, ABRAXAS2, ENTPD1, MAGEA2B, TNFRSF10B, PYHIN1, WTAP, ALKBH2, CKAP2, ENPEP, RASGRP2, MMP3, SLC7A7, AGTRAP, SERPINB5, IRAG2, IGFBP1, PML, S100A9, TMPRSS3,
CACNA1G, H3C15, CD8B2, IL18R1, APOBEC3F, STK31, STAC, KIF1B, PODXL, CRTAM, MAGEA9, LAT, STOM, OBP2A, HCAR2, UBASH3B, FLNC, NLRP3, MMP1, SEMG1, PTGER3, IKZF1, CCNYL2, TBC1D8, TRMT10A,
KIAA0319, CALHM6, CTSL, GSKIP, BLVRA, LILRA6, CHST11, OBP2B, RAD9B, GRK3, PSMB9, HFE, CARD11, TFEC, PRRX1, NCBP2L, SNX10, GALNT5, OSM, SLC6A14, GUCY1A1, CCDC87, HTR1D, CADM4, MORC4,
CSGALNACT1, GIMAP5, AKR1C3, MAGEA3, EPB41

Study: PMC4867661
